Organism: Homo sapiens
Source: Harmonizome dataset TargetScan Predicted Nonconserved microRNA Targets
Set type: microRNA
Association: target gene-microRNA associations predicted using nonconserved miRNA seed sequences
Measurement: association by computational motif search

Genes (543):
HNF1B, ENPP6, USB1, SNTB2, MBD1, CLEC12B, C8G, SLC6A16, RIOX2, PPP2CA, EEF2K, PIPOX, HACL2, ZNF135, FMO2, KNG1, MTCP1, RNF166, GHR, GOLGA7, DOCK2, WNT16, RCBTB2, DNAJC6, RHBDL2,
ARHGAP30, PTGR3, ACACA, PSMD9, ZBED4, DSTYK, ARHGAP6, MREG, KDM4C, ISOC2, NDP, FKTN, NDC80, GTF3C4, IER3IP1, SLC16A8, ZNF559, RCAN2, USP53, ZSCAN25, BICD1, ING1, BRI3BP, SPDYE6, KBTBD8,
MTG1, PSME4, ENAM, CHM, BPNT1, AURKA, ETV4, RASSF1, GUCY1A1, USP1, C14orf93, SPDYE5, MED31, PLEKHG4, XYLT1, CC2D2A, PNPO, ADA2, MEIOC, SMG6, VSIR, RBM8A, SEC14L1, RALGAPA2, DCAF8L1,
DDX21, MYB, STXBP4, EFHC1, WFIKKN2, SHOC1, TRIM26, DGKB, NT5C2, OLFML2B, TSSK1B, NCCRP1, TEPSIN, ELF3, MAPKAPK2, CCNG1, NEURL4, NUP37, PWP2, PCDHB7, STK39, CYP27A1, CLEC4G, NCSTN, PPP1R1A,
HHEX, ZRANB1, CHGB, MLF1, TASP1, KRTAP8-1, RNF14, SLC25A24, C7orf57, NKX2-4, KITLG, CDC42BPB, QRSL1, UBE2Q1, ZC3HAV1, AGRN, HELZ2, UPF3B, KIF26A, TMEM164, VPS36, ACTN4, SLC22A17, ADI1, PPP1R12C,
DISC1, WDR11, BAG5, ALDH3A2, NAAA, ISOC1, FAM163B, TCHP, TSR1, ARMC6, ERCC8, TMED3, CAMSAP1, HLA-DPB1, ARHGEF15, LBP, MOG, LHX1, ARHGEF10, HERPUD2, LPAR5, EPHA10, RPL22L1, MUM1, URB2,
ADGRF1, EPB41L3, SLC15A5, WNT5A, ZBTB6, KCNA7, HSD17B6, AP1M1, POFUT2, GATD3, CYFIP2, MYRIP, TLL1, TMEM67, HEYL, AICDA, SLC43A3, ARID3B, IGFL4, TMEM200A, GPC2, TUSC1, LINC02902, ENOPH1, FAM169BP,
CUL3, TOLLIP, SLC9A6, SNAPC2, MOBP, TLR8, MAP2K2, TACO1, PEA15, NEK10, MAX, CAMK2N1, ADAM28, DIRC1, ZNF488, ATG4B, CDKN1A, CRP, ERN1, GSE1, GAREM2, LOC100130357, B3GALT6, PEX10, CYP4F11,
TLE3, KPRP, SLC4A4, FGFBP3, OSM, HNRNPA3, SFRP5, PDZRN4, DDX25, DAZAP2, FOXP4, CHD9, SHOC2, CFAP300, ST3GAL3, BEX4, VEGFB, ISM1, ATXN7L1, RPEL1, MPPED2, S1PR3, PACRGL, TYRP1, PMP2,
RSPH4A, CHAMP1, RIMBP2, ZFP36L2, UTP14C, ADH1B, ALKBH8, DHX15, RPL3L, CEP85, KLHL2, PLK4, TAPBP, RNF43, RSL1D1, CDCA4, ATG5, EDA2R, WWOX, PRELID1, PLPP5, TACR2, FAT4, KRTAP13-2, SRSF1,
HBEGF, SLC7A5, CEP135, XPO4, CD300E, YPEL4, TRIM9, PSMD14, EOLA2, BCCIP, MS4A6A, MAP3K21, METTL16, TSPAN9, LAMP5, LAMTOR3, LUC7L3, LHCGR, HIPK1, ZMAT1, CFAP47, GP2, CRTAM, FABP7, LYRM2,
PURB, DDIT3, VAT1L, AP4E1, PDE2A, GABARAPL1, FBXL18, SMIM17, OGFOD3, TRAF6, ARL13B, CABP4, HEATR1, TMEM233, FRAS1, CYB561D1, EXTL2, SEMA3C, MRGPRX3, LRP12, CNGA3, CABLES2, MFAP1, TRAPPC1, PRPH2,
ZCCHC8, SAMD8, RCSD1, ASXL1, RICTOR, LSMEM1, MAP1A, ARHGEF37, TRIM32, NAB1, PIGZ, ASB2, UCP2, CCRL2, SHB, ONECUT1, IHO1, ALOX15B, DNAL1, SEC24D, GALNT15, MYL6, ATP2B3, KCNJ15, PRKAA1,
DDX18, RSKR, TMEM132D, MYO6, TOMM22, ESCO1, TMEM207, CAMK2D, MYO1H, LIN52, RASAL1, KPNA3, HGH1, REV1, SLC25A17, JRK, TSEN34, EOLA1, QKI, RNF144A, ADCY2, RS1, AP5S1, YRDC, SPRTN,
TMEM186, NADK, PTPRO, DHRS1, RASEF, REG1B, MAP7D2, LINC02693, MICAL3, SUSD5, ZNF630, YKT6, QDPR, TDRD6, AGAP9, TEKT3, KLF8, SENP6, MFN1, LINC03040, GALNS, TP53RK, DENND6B, LAMC1, NOD2,
UBFD1, PLAU, DNAH12, FAM204A, ITGAL, TXLNB, ATP13A4, TATDN2, SPINT1, NDRG4, PIN4, MYCL, ACKR2, SP100, KCNJ11, KLRC2, COG6, AGAP7P, ANO3, RHPN1, KRT77, TBC1D5, MCM9, POLE3, AGA,
JDP2, PPP2R2C, RAB3D, FLI1, ZNF665, ANKRD54, ITGA6, RILP, FGD2, SLC9A2, SIGLEC11, SMCHD1, AGAP4, AGAP6, CNKSR3, CGREF1, GSTCD, PHTF2, GTF3C3, BDP1, SAPCD2, CYCS, ATP11AUN, CCDC13, PSMB2,
MRPS27, LRRFIP1, ZNF212, LST1, PDGFD, AGAP5, MED9, RPL37, CNST, ABCA5, GID8, AARS1, PALM2AKAP2, SYN2, KRTAP10-2, AMMECR1, MUCL3, LRRK1, CER1, NFATC4, VWA1, DDHD2, PHF7, STK16, HSD17B12,
CERS3, KRT73, SEC23IP, P4HA3, GLCE, MED20, RAB9B, ABCF1, WEE2, LAMC2, PPARD, ADM, CNTNAP2, CELA3B, CELA3A, NAGA, MAP6D1, ALDH3B1, UHRF1, NEK9, PACSIN2, IDH1, LGSN, SOWAHD, UPK1B,
RAB3GAP1, ACSS3, TSPAN12, KLF10, P2RY2, ZNF512, ZNF286B, SLC37A1, APOBEC3A, AHI1, ZNF275, COL19A1, MYPN, FOS, ZKSCAN2, VSIG10, KRTAP9-4, NLRP1, ARHGEF39, DPY30, TRIM44, KRTAP9-9, KCNE3, GNB4, KRTAP10-9,
NDUFB6, SELENOV, HENMT1, BLMH, IBTK, ZNF286A, ARHGAP32, TBXT, TNFSF4, MAML1, ESRRB, CNBP, C1QTNF6, ZNF558, PPCDC, B3GNT3, TMEM129, ERCC6, TMEM242, DRAM2, P2RY8, PSMG3, WBP2, SLC14A1, ERICH3,
KRTAP9-2, KRTAP9-8, THAP6, AS3MT, ABHD1, STARD7, RNF187, TMEM8B, CCSER2, ANKS4B, ARSK, SRSF2, CD274, ZNF16, SPATA6L, ZNF623, ICMT, IL1RN

Gene list: hsa-miR-4329
Link: http://www.targetscan.org/cgi-bin/targetscan/vert_70/targetscan.cgi?mirg=hsa-miR-4329
